# ROSIGLITAZONE MALEATE

Organism: Homo sapiens
Source: Harmonizome dataset DGIdb Drug Targets 2026
Set type: drug
Association: protein-drug associations by data aggregation and curation
Measurement: association by data aggregation

Genes (17):
RBP4, UCP2, CRH, SCD, NPY, MAP2K3, AGTR2, TG, HNF4A, SLC2A1, CD40LG, SLCO2B1, PPARD, PPARG, NOS1, PIK3CG, NFE2L2

Link: https://dgidb.org/results?searchType=drug&searchTerms=ROSIGLITAZONE MALEATE
